Organism: Homo sapiens
Source: Enrichr library BioPlex 2017
Set type: proteins that physically interact with the named protein or belong to its complex
Resource: http://bioplex.hms.harvard.edu/

Genes (14):
MRPL39, MRPL42, MRPL28, CASQ2, RPS8, MRPL50, TNFRSF13B, MRPL4, MRPL43, MRPL47, MRPS30, MRPL12, MRPL41, MRPL10

Set: MRPL44
